# Hrd1p ubiquitin ligase ERAD-L complex

Organism: Macaca mulatta
Source: Gene Ontology annotations
Aspect: cellular component
Evidence codes: IEA electronic annotation

A multiprotein complex that recognizes and ubiquitinates proteins with misfolded luminal domains during ER-associated protein degradation (ERAD). In S. cerevisiae, this complex contains the ubiquitin ligase Hrd1p.

Genes annotated directly (2):
- SEL1L (SEL1L adaptor subunit of ERAD E3 ubiquitin ligase): part of, IEA
- SYVN1 (synoviolin 1): part of, IEA

Identifier: GO:0000839
Parent terms: is a Hrd1p ubiquitin ligase complex
